Organism: Homo sapiens
Source: Harmonizome dataset Phosphosite Textmining Biological Term Annotations
Set type: biological term
Association: protein-biological term associations by occurrence of biological term in abstracts of publications describing phosphosite on protein
Measurement: association by text-mining

Genes (55):
- LCP2 (lymphocyte cytosolic protein 2)
- STAT1 (signal transducer and activator of transcription 1)
- MAPK8 (mitogen-activated protein kinase 8)
- IRS1 (insulin receptor substrate 1)
- CARD11 (caspase recruitment domain family member 11)
- IRF3 (interferon regulatory factor 3)
- TRAF2 (TNF receptor associated factor 2)
- NFKB1 (nuclear factor kappa B subunit 1)
- CHUK (component of inhibitor of nuclear factor kappa B kinase complex)
- H3-3B (H3.3 histone B)
- BAD (BCL2 associated agonist of cell death)
- MAP3K8 (mitogen-activated protein kinase kinase kinase 8)
- ZC3H12A (zinc finger CCCH-type containing 12A)
- CYLD (CYLD lysine 63 deubiquitinase)
- PIK3R1 (phosphoinositide-3-kinase regulatory subunit 1)
- RPS6KA1 (ribosomal protein S6 kinase A1)
- PELI1 (pellino E3 ubiquitin protein ligase 1)
- RELA (RELA proto-oncogene, NF-kB subunit)
- IKBKG (inhibitor of nuclear factor kappa B kinase regulatory subunit gamma)
- EGFR (epidermal growth factor receptor)
- GSK3B (glycogen synthase kinase 3 beta)
- ATM (ATM serine/threonine kinase)
- IRAK1 (interleukin 1 receptor associated kinase 1)
- ERG (ETS transcription factor ERG)
- SNAP23 (synaptosome associated protein 23)
- H3C1 (H3 clustered histone 1)
- FOXO3 (forkhead box O3)
- AKT1 (AKT serine/threonine kinase 1)
- TAB1 (TGF-beta activated kinase 1 (MAP3K7) binding protein 1)
- BCL10 (BCL10 immune signaling adaptor)
- RPS6 (ribosomal protein S6)
- TP53 (tumor protein p53)
- NKX3-2 (NK3 homeobox 2)
- PRKD1 (protein kinase D1)
- PRKAA1 (protein kinase AMP-activated catalytic subunit alpha 1)
- HSPB1 (heat shock protein family B (small) member 1)
- NFKBIA (NFKB inhibitor alpha)
- SRC (SRC proto-oncogene, non-receptor tyrosine kinase)
- RPS6KB1 (ribosomal protein S6 kinase B1)
- STAT3 (signal transducer and activator of transcription 3)
- IKBKB (inhibitor of nuclear factor kappa B kinase subunit beta)
- MAPK1 (mitogen-activated protein kinase 1)
- H3-3A (H3.3 histone A)
- PRKAA2 (protein kinase AMP-activated catalytic subunit alpha 2)
- EIF4EBP1 (eukaryotic translation initiation factor 4E binding protein 1)
- TRAF1 (TNF receptor associated factor 1)
- MAP3K7 (mitogen-activated protein kinase kinase kinase 7)
- TSC1 (TSC complex subunit 1)
- REL (REL proto-oncogene, NF-kB subunit)
- MAPK14 (mitogen-activated protein kinase 14)
- MAPK3 (mitogen-activated protein kinase 3)
- CDK1 (cyclin dependent kinase 1)
- HTT (huntingtin)
- PRKCQ (protein kinase C theta)
- CCND1 (cyclin D1)

Gene list: ikk
